# ubiquitin-like protein ligase binding

Organism: Schizosaccharomyces pombe
Source: Gene Ontology annotations
Aspect: molecular function
Evidence codes: IBA biological aspect of ancestor

Binding to a ubiquitin-like protein ligase, such as ubiquitin-ligase.

Genes annotated directly (1):
- pmt3 (small ubiquitin-like modifier pmt3): enables, IBA

Further genes annotated to more specific terms (14):
aly1, aly2, aly3, any1, any2, cdc48, cul1, cul3, cul4, dsc2, dsc5, mug170, rod1, SPOM_SPBC557.05

Identifier: GO:0044389
Synonyms: E3 protein ligase binding; small conjugating protein ligase binding
Parent terms: is a enzyme binding
Child terms with annotated genes: ubiquitin protein ligase binding (14)
